Curated Gene Ontology annotations of one organism
Evidence codes: ISS sequence or structural similarity

ATP hydrolysis activity (molecular function, GO:0016887)
- ACTIA (Actin-1/2): enables, ISS
- ACT3 (Actin-3): enables, ISS

Organism: Podocoryna carnea
